# GOBP_ALKANESULFONATE_METABOLIC_PROCESS

Organism: Mus musculus
Source: MSigDB 2026.2.Mm, GO biological process

alkanesulfonate metabolic process

Members (13):
- Ado (2-aminoethanethiol dioxygenase)
- Baat (bile acid-Coenzyme A: amino acid N-acyltransferase)
- Cdo1 (cysteine dioxygenase 1, cytosolic)
- Csad (cysteine sulfinic acid decarboxylase)
- Fmo1 (flavin containing monooxygenase 1)
- Fmo3 (flavin containing monooxygenase 3)
- Fmo6 (flavin containing monooxygenase 6)
- Ghr (growth hormone receptor)
- Lrrc58 (leucine rich repeat containing 58)
- Phgdh (3-phosphoglycerate dehydrogenase)
- Pter (phosphotriesterase related)
- Stat5a (signal transducer and activator of transcription 5A)
- Stat5b (signal transducer and activator of transcription 5B)

Exact source: GO:0019694
